# ubiquitin protein ligase binding (GO:0031625)

Organism: Caenorhabditis elegans
Source: WormEnrichr library GO Molecular Function GeneRIF
Set type: genes linked to the term through PubMed papers that mention both

Genes (56):
arl-13, bath-42, blmp-1, cand-1, cdc-48.1, cebp-1, ced-3, cki-1, cpb-3, crt-1, cul-2, cul-4, daf-16, ddb-1, dlk-1, dre-1, fem-3, fsn-1, ftn-1, gei-17, gld-1, glp-1, klp-19, larp-1, lin-12,
lin-18, lin-28, mec-2, memi-1, mib-1, mpk-1, otub-1, pdr-1, pgl-1, pgl-3, pot-1, ric-3, rnf-113, rpm-1, sao-1, sel-10, skn-1, sli-1, smn-1, sun-1, tbx-2, tra-1, ubc-18, ubr-1, ubr-4,
ubr-5, wdr-23, wwp-1, xbp-1, xrep-4, zyg-11
